GAD Gene-Disease Associations
Organism: Homo sapiens
Source: Harmonizome
Gene-disease associations curated from genetic association studies

## hepatitis c, chronic; schistosomiasis mansoni
disease cluster belonging to disease group infection (Genetic Association Database)
Genes: IL10

## cholesterol, hdl/blood*
disease cluster belonging to disease group metabolic (Genetic Association Database)
Genes: CETP

## pollen allergy
disease cluster belonging to disease group immune (Genetic Association Database)
Genes: HLA-DQB1, HLA-DRB1

## weight maintenance
disease cluster belonging to disease group metabolic (Genetic Association Database)
Genes: ARHGAP35, CNTF, PPARG

## cholesterol gallstone disease
disease cluster belonging to disease group other (Genetic Association Database)
Genes: APOB

## alcoholism; hepatitis, viral, human; porphyria cutanea tarda
disease cluster belonging to disease group chemdependency (Genetic Association Database)
Genes: HFE

## breast neoplasms; melanoma; skin neoplasms
disease cluster belonging to disease group cancer (Genetic Association Database)
Genes: BRCA1, BRCA2

## lupus erythematosus, systemic; thyroid diseases
disease cluster belonging to disease group immune (Genetic Association Database)
Genes: PTPN22

## thrombosis, deep vein; behcet's disease
disease cluster belonging to disease group immune (Genetic Association Database)
Genes: ITGA2, SERPINE1, TNFRSF1A

## kidney function post-kidney transplant
disease cluster belonging to disease group renal (Genetic Association Database)
Genes: AGTR1

## fatty liver; insulin resistance; liver cirrhosis
disease cluster belonging to disease group metabolic (Genetic Association Database)
Genes: ADIPOQ

## congenital heart defects; heart defects, congenital; nervous system diseases
disease cluster belonging to disease group developmental (Genetic Association Database)
Genes: APOE

## chromosome aberrations; leukemia, myeloid, acute; recurrence
disease cluster belonging to disease group cancer (Genetic Association Database)
Genes: CEBPA

## hearing loss, sensorineural; hearing loss, sudden; sensorineural hearing loss
disease cluster belonging to disease group unknown (Genetic Association Database)
Genes: F2, F5

## metabolic syndrome x; obesity; overweight; thinness; weight gain
disease cluster belonging to disease group metabolic (Genetic Association Database)
Genes: CLOCK

## ulcerative colitis and crohn's disease
disease cluster belonging to disease group immune (Genetic Association Database)
Genes: TNF

## glucosephosphate dehydrogenase deficiency; hyperbilirubinemia
disease cluster belonging to disease group metabolic (Genetic Association Database)
Genes: G6PD

## hepatitis c, chronic; reperfusion injury
disease cluster belonging to disease group infection (Genetic Association Database)
Genes: TLR4

## keratosis; melanoma; skin neoplasms
disease cluster belonging to disease group cancer (Genetic Association Database)
Genes: VDR

## neoplasms; postoperative complications; thromboembolism
disease cluster belonging to disease group cancer (Genetic Association Database)
Genes: F5

## juvenile polyposis
disease cluster belonging to disease group other (Genetic Association Database)
Genes: BMPR1A, BMPR1B, BMPR2, SMAD4

## henoch-schonlein purpura.
Genes: IL1B

## muscle damage
disease cluster belonging to disease group normalvariation (Genetic Association Database)
Genes: CYP3A4, CYP3A5

## coronary disease; coronary heart disease; heart failure; hypertension
disease cluster belonging to disease group cardiovascular (Genetic Association Database)
Genes: ACE

## diabetes mellitus; hearing disorders; hearing problem; mitochondrial diseases
disease cluster belonging to disease group unknown (Genetic Association Database)
Genes: MT-TL1

## altitude sickness; disease susceptibility
disease cluster belonging to disease group unknown (Genetic Association Database)
Genes: BDKRB2

## hyperphagia; obesity; wagr syndrome
disease cluster belonging to disease group metabolic (Genetic Association Database)
Genes: BDNF

## cardiomyopathy, dilated; dcm - dilated cardiomyopathy; myocardial ischemia
disease cluster belonging to disease group cardiovascular (Genetic Association Database)
Genes: IL4

## arthritis, rheumatoid; diabetes mellitus, type 1
disease cluster belonging to disease group immune (Genetic Association Database)
Genes: IL4, SLC22A4

## coronary artery disease; thromboembolism; venous thrombosis
disease cluster belonging to disease group cardiovascular (Genetic Association Database)
Genes: F2

